Organism: Homo sapiens
Source: Comparative Toxicogenomics Database

Marker or mechanism genes (13):
- FGFR1 (fibroblast growth factor receptor 1): PMID 21936542, 22875613
- IGF1R (insulin like growth factor 1 receptor): PMID 35568132
- FGFR1OP2 (FGFR1 oncogene partner 2): PMID 22875613
- ATG2B (autophagy related 2B): PMID 26280900
- ZMYM2 (zinc finger MYM-type containing 2): PMID 22875613
- CALR (calreticulin): PMID 29047144
- MECOM (MDS1 and EVI1 complex locus): PMID 29047144
- MPL (MPL proto-oncogene, thrombopoietin receptor): PMID 29047144
- JAK2 (Janus kinase 2): PMID 22087750, 29047144, 35568132
- TP53 (tumor protein p53): PMID 29370077
- GSKIP (GSK3B interacting protein): PMID 26280900
- BCR (BCR activator of RhoGEF and GTPase): PMID 22875613
- TERT (telomerase reverse transcriptase): PMID 29047144

Disease: Myeloproliferative Disorders
Identifier: MESH:D009196
